DNA translocase activity (GO:0015616)
Homo sapiens, miEAA, GO Annotations indirect mature

microRNAs (49):
- hsa-miR-221-5p
- hsa-miR-361-3p
- hsa-miR-346
- hsa-miR-4735-5p
- hsa-miR-5195-5p
- hsa-miR-129-5p
- hsa-miR-21-5p
- hsa-miR-124-3p
- hsa-miR-513a-3p
- hsa-miR-4286
- hsa-miR-7150
- hsa-miR-1207-5p
- hsa-miR-20b-3p
- hsa-miR-8059
- hsa-miR-374a-3p
- hsa-miR-200a-3p
- hsa-miR-6505-5p
- hsa-miR-34a-5p
- hsa-miR-342-5p
- hsa-miR-6729-3p
- hsa-miR-483-3p
- hsa-miR-6868-5p
- hsa-miR-5588-3p
- hsa-miR-30a-5p
- hsa-miR-17-5p
- hsa-miR-2114-5p
- hsa-miR-1909-3p
- hsa-miR-200c-3p
- hsa-miR-222-3p
- hsa-miR-5690
- hsa-miR-4471
- hsa-miR-8073
- hsa-miR-26b-5p
- hsa-miR-6722-3p
- hsa-miR-7977
- hsa-miR-92b-5p
- hsa-miR-192-5p
- hsa-miR-4736
- hsa-miR-331-3p
- hsa-miR-615-3p
- hsa-miR-3133
- hsa-miR-7850-5p
- hsa-miR-877-3p
- hsa-miR-4763-3p
- hsa-miR-1292-5p
- hsa-miR-513c-3p
- hsa-miR-320e
- hsa-miR-3606-3p
- hsa-miR-215-5p
